Shortening of all phalanges of the toes
Homo sapiens, Human Phenotype Ontology gene annotations

Developmental hypoplasia (shortening) of all phalanges of the foot.

Identifier: HP:0005035
Synonyms: Short toe bones
Parent terms: is a Short toe; is a Abnormal toe phalanx morphology
Child terms with annotated genes: Short distal phalanx of toe (8)

Genes with this phenotype in their diseases (1):
- SOX9 (SRY-box transcription factor 9): campomelic dysplasia (OMIM:114290)

Further genes annotated to more specific terms (8):
- TRPV4 (transient receptor potential cation channel subfamily V member 4)
- FIG4 (FIG4 phosphoinositide 5-phosphatase)
- VAC14 (VAC14 component of PIKFYVE complex)
- NOG (noggin)
- ARSL (arylsulfatase L)
- KCNH1 (potassium voltage-gated channel subfamily H member 1)
- HOXA13 (homeobox A13)
- PIGF (phosphatidylinositol glycan anchor biosynthesis class F)
